Gene set: hsa-miR-1208
Species: Homo sapiens
Database: Harmonizome dataset TargetScan Predicted Nonconserved microRNA Targets
Description: microRNA 1208. microRNAs (miRNAs) are short (20-24 nt) non-coding RNAs that are involved in post-transcriptional regulation of gene expression in multicellular organisms by affecting both the stability and translation of mRNAs. miRNAs are transcribed by RNA polymerase II as part of capped and polyadenylated primary transcripts (pri-miRNAs) that can be either protein-coding or non-coding. The primary transcript is cleaved by the Drosha ribonuclease III enzyme to produce an approximately 70-nt stem-loop precursor miRNA (pre-miRNA), which is further cleaved by the cytoplasmic Dicer ribonuclease to generate the mature miRNA and antisense miRNA star (miRNA*) products. The mature miRNA is incorporated into a RNA-induced silencing complex (RISC), which recognizes target mRNAs through imperfect base pairing with the miRNA and most commonly results in translational inhibition or destabilization of the target mRNA. The RefSeq represents the predicted microRNA stem-loop. [provided by RefSeq, Sep 2009] (NCBI Entrez Gene Database, 100302281)
Link: http://www.targetscan.org/cgi-bin/targetscan/vert_70/targetscan.cgi?mirg=hsa-miR-1208
Set type: microRNA
Association: target gene-microRNA associations predicted using nonconserved miRNA seed sequences
Measurement: association by computational motif search

Genes (475):
ZMYM6, SMIM9, WDR93, ZC3H13, TBX1, RPS4Y1, RASL11A, HCFC2, PRKAB1, PDP2, CNTRL, SLC25A44, FANCA, TTLL4, CCDC42, SECISBP2L, CCDC50, ACAA2, KRTAP7-1, SCFD1, POLR1F, TMED6, GRIP1, KIF3A, EPOP,
ZBTB22, IMMP2L, NFATC3, TYR, CDC42EP4, GPALPP1, PABPC3, KLHL34, STAM, MBD5, JAGN1, LINC03040, ADAR, CCNT2, VBP1, MRPL13, CYP3A7, AKIRIN1, ELK4, CHSY1, ZNF280D, CDKL2, DENND1B, SLC35B1, BRF1,
FGFR1, C4orf33, MXD3, SLITRK1, ITSN2, NXF5, NDUFB6, SPAG1, CHN1, ADH6, FAM171B, FAAP20, CP, TIMM17A, GPR22, ZNF529, LYRM2, ZFR, PDE7B, WDR91, ZNF462, ZNF461, PCDH7, ADD3, TMPPE,
MACIR, EPHA5, ZNF592, UTP23, MFN1, GABRG2, SHMT2, NCOR1, ZNF780A, ZMYM1, CHMP2B, SSX4B, SSX7, SLC39A8, TP53TG3B, ZNF660, TM6SF1, TRIB1, SMURF2, EIF4EBP2, TP53TG3C, PTGDR2, PABPC1, SSX3, SSX2,
LILRB3, PIGN, SSX5, SSX4, THUMPD2, CFAP97, NID2, NUCKS1, MAP3K15, AUTS2, SSX2B, DHFR, DHFR2, LRP6, AMIGO2, CDC40, TOMM6, ZDHHC7, RGS2, FLRT1, LEPROT, ZNF506, F13A1, MTMR12, CDH2,
TOMM7, EPHA7, SLC39A9, ITIH6, FNDC3A, ANAPC13, NEMF, TUSC1, HNRNPH1, LCP2, WWTR1, ZNF33A, ZNF33B, CASP8AP2, REST, GRSF1, STAT5A, IGFBPL1, CARS1, FZD2, GTF3C3, MCIDAS, SERPINB9, FRMD6, TMC5,
TMEM105, PPP2R2A, DENND10, PPFIA4, SYNE1, MASP1, NUDCD1, FTSJ3, SRPK2, C6orf89, ANKRD16, BAZ2B, SLC18A2, ABCG5, NPC2, DTNBP1, PEG3, SAPCD2, CDC27, SLC31A1, RAP1B, OLFM3, TMEM212, PGRMC2, PTGES,
C9, USH1C, ZWINT, RAVER2, SLC6A15, ARHGEF6, AK4, ADGRL4, FGFBP3, FAM149B1, PDCD2, EPRS1, SAR1A, TGFBR2, KLRD1, PPP2R2D, GPR137C, STYK1, SMCO3, PLCB4, PCARE, MRPL22, TMSB4XP8, ZNF17, OPTN,
PTPRE, CARINH, GRAMD1C, ABI1, MTX2, ACKR5, POP1, PRKN, JKAMP, CATSPERE, WRN, THEM4, ASTN1, SHOC2, DRD1, ZNF385B, ITPRID2, ZSCAN2, RASSF8, HAO1, PEX16, LIN7A, ABCB10, IL16, ST6GALNAC3,
TNFRSF14, PTGER2, COXFA4, RAD51B, CNGB1, C11orf87, RNF145, GEMIN8, GRIA4, UBE2Q1, MFF, RMND1, PURB, DUT, STAM2, BORCS7, GLUD1, HOMER1, ST3GAL6, CD1B, IAPP, EGFR, TPRG1, HES5, OTULINL,
ADRA1A, ADORA2B, PRKRIP1, GIT2, SUSD1, RNF222, PHF21B, FRMD3, SLC13A3, TMPO, SAP25, EIF3H, DNAJC21, GLI2, TTC39B, NAP1L3, PIGX, ZBTB8A, PACSIN2, BLK, MYBPH, TDRP, ATP6V1G1, RBAK, MCPH1,
CNOT6L, BTF3L4, IRF6, CDS1, DEPDC4, CD300A, RADX, TRMT1L, OSER1, BBS10, SPRTN, TCEAL7, DDX54, C2CD4A, LDAF1, XPOT, HOXC8, BAALC, GORASP1, ABCC5, DGKH, VEGFA, OGT, ITPRID1, UBASH3B,
RIPK2, TEX29, MPP7, COQ10B, MAP4K4, MYBPC2, TXK, ADCY7, KIAA0513, GABRD, TRAPPC2, COL11A1, ARFGEF1, PLEKHM3, ZNF337, VSX1, ZBTB39, UTS2, GJA3, TCEAL4, PLCXD3, PTPRO, DMRT1, MYO19, COG6,
CUL4A, SYN3, RB1CC1, ATG5, TGOLN2, MCFD2, PIK3CG, TTC23, SPAST, RFLNB, SNTB1, CNTN2, HECTD1, ANKRD30A, GRIPAP1, MED14, LINC02898, PHF6, TRAF6, PDE5A, FLNB, CDC42SE1, NOTCH2NLA, DPYSL2, LAT2,
HEPACAM2, MTURN, WDR72, ZNF621, DNAAF5, HPGD, PLAG1, HCAR2, CDCP1, SBDS, KCTD7, CHI3L1, CYCS, LEF1, CCDC181, RNF115, DYRK1A, PRH1, SRL, ODR4, C1QTNF7, RNF24, HNF4G, FYB2, GABRA5,
CLIP2, MEOX2, FHL1, TFB2M, CNPY1, METTL15, FXYD6, KAT2B, NFE2L3, MMRN2, FAM181B, ZNF397, TAF12, GDNF, NOL9, CRNKL1, CCDC68, AGPAT4, MOCOS, DPH3, RGS1, CDHR3, DNAJC8, CC2D2A, RPIA,
HHAT, PARK7, LOC100505549, NREP, TPM3, VMAC, ANO6, MELTF, OR7D2, PHLDB2, PALM2AKAP2, MCM3, PDS5A, PPM1B, C22orf39, ARFGEF3, CLHC1, TPH2, TIMM44, SLC27A4, ANKRD11, TRIM40, ZNF793, GALR1, RASGEF1A,
GRIA3, MPC1L, ZNF605, MEIS1, HNMT, LZIC, RHBDL3, MRPL14, SIAH2, CLSPN, CLIC6, CSMD3, DCUN1D4, CXCL14, GAPDHS, HOXA9, COLEC12, LSM1, USP24, ATP5MG, RIMBP2, PIGW, UBXN4, PEX12, TBX21,
USP6NL, GUCA1A, CDV3, RAB27B, PPIL6, ANKS1B, B4GALT6, SWAP70, TUBE1, YTHDF2, ALS2, SNAP25, HERPUD1, TEKT4P2, SESTD1, THAP10, EXOG, NEUROD1, POFUT2, AHSA2P, CCM2L, FAM216B, F2R, UPRT, CNOT1
